Organism: Rattus norvegicus
Source: Rat Genome Database disease ontology annotations
Evidence codes: ISO sequence orthology

Genes annotated directly (3):
- Fn1 (fibronectin 1): ISO from CTD; ISO from OMIM; ISO from ClinVar PMID:18268355
- Foxf1 (forkhead box F1): ISO from ClinVar PMID:19500772
- Inf2 (inverted formin 2): ISO from ClinVar PMID:25741868

Disease: Glomerulopathy with Giant Fibrillar Deposits
Identifier: DOID:9005563
Synonyms: Fibronectin glomerulopathy; GFND1; GFND2; Glomerular nephritis, familial, with fibronectin deposits; GLOMERULOPATHY WITH FIBRONECTIN DEPOSITS 1; Glomerulopathy With Fibronectin Deposits 2
Parent terms: is a membranoproliferative glomerulonephritis
